Organism: Homo sapiens
Source: UniBind robust binding sites (part 6 of 8)
Method: ChIP-seq peaks with a well-placed motif match, within 1000 bases of a transcription start site; from most of the collection's experiments

Genes with a site, most supported first, continued:
AC011389.2, INSYN2B, LCP2, FGF18, STK10, SH3PXD2B, ERGIC1, STC2, SFXN1, AC113391.1, RAB24, PRELID1, MXD3, ENSG00000279821, ENSG00000248996, PDLIM7, CCDC86P2, MAML1, ENSG00000285865, GFPT2, LINC00847, HEIH, ZFP62, ENSG00000233937, DUSP22,
ENSG00000287265, EXOC2, ENSG00000271727, MYLK4, LOC124906551, LINC01011, ENSG00000271361, ENSG00000288612, ENSG00000270504, ENSG00000216657, FARS2, LYRM4, AL158817.1, AL139095.5, SLC35B3, ENSG00000285219, AL139807.1, ENSG00000290062, ADTRP, ENSG00000237786, MCUR1, ENSG00000285639, ENSG00000287626, RBM24, ENSG00000287559,
CAP2, TPMT, KDM1B, ID4, CDKAL1, AL031767.1, PRL, DCDC2, MRS2, ALDH5A1, KIAA0319, CARMIL1, TRIM38, H1-2, HFE, ENSG00000291336, H2AC6, ENSG00000283064, BTN3A2, BTN3A1, BTN2A3P, LINC00240, ENSG00000290032, ZNF391, ZNF184,
AL021918.5, RNU6-471P, H2AC16, H3C12, ZSCAN9, PGBD1, SMIM15P2, ZKSCAN3, ZNF311, GABBR1, HLA-F, ENSG00000225864, ENSG00000270896, HLA-K, HLA-A, ENSG00000224312, HLA-L, RPP21, FLOT1, ENSG00000237923, DDR1, TCF19, ZDHHC20P2, MICA-AS1, LINC01149,
MICB, TNF, ENSG00000289282, VARS1, EHMT2, PPT2, PPT2-EGFL8, LOC100507547, GPSM3, RNU6-603P, HLA-DRA, HLA-DRB1, TAP1, AL645941.1, HLA-DPA1, RNY4P10, ZBTB22, PHF1, ZBTB9, ENSG00000274259, MIR3934, LEMD2, ENSG00000287089, KRT18P9, TCP11,
ZNF76, DEF6, TEAD3, FKBP5, PPIL1, MTCH1, ENSG00000204110, ZFAND3, BTBD9, ENSG00000218986, ENSG00000237947, TREM2, RRP36, DNPH1, AL136131.2, SCIRT, C6orf141, RN7SL580P, MCM3, TMEM14A, LINC01564, ENSG00000216347, PRIM2, AL160262.1, AL096709.1,
MIR30A, KCNQ5-AS1, ENSG00000251360, MTO1, AL356277.2, MIR4463, IRAK1BP1, HMGN3-AS1, ENSG00000261970, ENSG00000235357, AL132875.2, RPL35AP18, TTK, TENT5A, LINC01526, ME1, RPL31P32, ENSG00000271793, LOC124901528, PNRC1-DT, ANKRD6, MDN1, CASP8AP2, COQ3, TSTD3P,
RTN4IP1, QRSL1, RNU6-117P, SOBP, SCML4, CD164, AL359711.2, RPF2, FCF1P5, FYN, Z99289.2, HS3ST5, NT5DC1, LOC124901385, ZUP1, FAM162B, VGLL2, ENSG00000287253, DCBLD1, MCM9, AL137009.1, GJA1, FABP7, SMPDL3A, TRMT11,
RPL5P18, ENSG00000226149, ARHGAP18, ENPP1, SNORD101, AL355881.1, Z84486.1, COX5BP2, PDE7B-AS1, ENSG00000216519, MAP7, ECT2L, AIG1, ENSG00000220739, ENSG00000289850, EPM2A, AL023806.1, RAB32, ENSG00000236591, ULBP2, ENSG00000201628, RNU6-1247P, ENSG00000288520, LOC100421330, ENSG00000233044,
MIR3692, CACYBPP3, SLC22A3, LOC102724087, MAP3K4, MAP3K4-AS1, PACRG, PRKN, AL590302.1, ENSG00000280850, MPC1, ERMARD, DYNLT2, LOC285804, PDCD2, LINC03014, LINC03015, DNAAF5, GET4, MAFK, EIF3B, LOC107986760, TTYH3, RNF216P1, ENSG00000188365,
AC093620.1, ENSG00000290091, AC092171.4, LINC02983, AC006483.2, ACTB, RNF216, ENSG00000235944, ENSG00000291099, SNORA80D, FAM220A, SMIM10L3, KDELR2, DAGLB, ICA1, COXFA4, AC007029.1, TMEM106B, MEOX2, LOC105375168, TSPAN13, SNORA63, LINC02889, AC003986.2, TWIST1,
AC003986.3, RAPGEF5, KLHL7, ENSG00000230658, RNU7-143P, ENSG00000288962, SNX10-AS1, SKAP2, HOXA3, HOXA6, ENSG00000272801, ENSG00000273433, HOXA11-AS, TRIL, ENSG00000223813, GARS1, FKBP9, RNA5SP229, SEPTIN7, SEPTIN7-DT, ELMO1, EPDR1, STARD3NL, TRGV9, VPS41,
LOC100422519, ENSG00000233225, LINC01449, INHBA, GLI3, UBE2D4, POLR2J4, ENSG00000273432, ENSG00000290872, LINC00957, ENSG00000285596, ENSG00000290758, MIR6838, POLD2, GCK, NUDCD3, AC013436.1, H2AZ2, H2AZ2-DT, IGFBP3, EGFR-AS1, ENSG00000280890, LANCL2, MRPS17, CCT6A,
PSPH, LINC02848, AC092634.4, ENSG00000227910, ENSG00000287588, ZNF736, ZNF680, ENSG00000224669, ZNF107, ZNF138, ENSG00000152926, ENSG00000239985, CCT6A3P, ZNF92, CCT6P1, CCT6A2P, RNU6-912P, GUSB, ENSG00000229886, ASL, ENSG00000289015, ENSG00000289177, GTF2IRD1P1, TYW1, ENSG00000270694,
TYW1B, RPL7AP77, ABHD11, RFC2, GTF2I, GTF2IRD2, PMS2P3, ENSG00000289059, DTX2, AC005522.1, MAGI2, SEMA3E, GRM3, CROT, TP53TG1, ENSG00000273623, ENSG00000276185, DBF4, SLC25A40, STEAP1, MTERF1, LOC112267986, FAM133B, VPS50, PON3,
ENSG00000290101, TRRAP, KPNA7, ZSCAN25, TRIM4, AZGP1P1, ZKSCAN1, MIR25, MIR93, MIR106B, PILRA, AC005071.1, ENSG00000289691, ENSG00000289760, NYAP1, AC092849.3, PCOLCE, TFR2, UFSP1, ACHE, MUC12-AS1, FIS1, PSMC2, SRPK2, PUS7,
AC004917.1, DUS4L, COG5, DUS4L-BCAP29, DLD, PNPLA8, LRRN3, GPR85, CAV1, MET, ENSG00000275359, ENSG00000277583, ENSG00000270516, TSPAN12, RNA5SP241, FAM3C, ENSG00000227371, AC004594.1, GPR37, GCC1, ARF5, SND1, ENSG00000240790, ENSG00000292309, LOC100418961,
PRRT4, UBE2H, ENSG00000244036, CEP41, ENSG00000226045, AC008264.2, AKR1B1, WDR91, ENSG00000290805, MTPN, ZC3HAV1, IFT56, MKRN1, ADCK2, MRPS33, AGK, TAS2R6P, CLEC5A, ENSG00000239944, TRBV9, EPHB6, RPL26P22, ENSG00000286171, AC073140.2, RNY3,
PDIA4, REPIN1, GIMAP7, GIMAP1, GIMAP1-GIMAP5, GIMAP5, ENSG00000289470, SMARCD3, AC005486.1, ENSG00000241456, PRKAG2, GALNTL5, AC006967.2, ESYT2, DYNC2I1, TDRP, AC129915.3, MIR3674, LINC03021, AGPAT5, ENSG00000249898, DEFB1, FAM66B, ENSG00000254367, ENSG00000253695,
FDFT1, LONRF1, LOC100421673, MTUS1-DT, NAT1, LOC100128993, XPO7, HR, HRURF, POLR3D, MIR320A, LOXL2-AS1, LOXL2, ENTPD4, ENSG00000253390, STC1, EBF2, EPHX2, EXTL3, DUSP4, LOC101929470, GSR, WRN, PURG, RNA5SP263,
NRG1, ENSG00000247134, RNF122, AC092818.1, AC124067.2, LINC01605, AC124067.4, ZNF703, ENSG00000253181, RAB11FIP1, AC084024.1, RNU6-988P, STAR, LETM2, ENSG00000289104, AC067817.2, AC007991.3, KAT6A, ENSG00000254131, FNTA, AC091163.1, ENSG00000290028, ENSG00000253330, ENSG00000279881, ENSG00000253455,
ENSG00000253702, SNTG1, ENSG00000289095, PCMTD1, ENSG00000228801, ENSG00000254314, ENSG00000254687, TCEA1, MRPL15, ENSG00000236814, PLAG1, LOC101929488, ENSG00000287301, AC104051.1, ENSG00000254119, GGH, LINC01299, SGK3, MSC-AS1, AC078906.1, STAU2-AS1, STAU2, ELOC, PKIA, FABP5,
ENSG00000254027, AC018616.1, FABP12, ZFAND1, SNX16, LINC02235, RNU6-1040P, LINC02849, WWP1, RIPK2, NECAB1, OTUD6B, OTUD6B-AS1, LRRC69, MIR4661, LOC101926956, TRIQK, RBM12B, RBM12B-DT, RBM12B-AS1, CCNE2, TP53INP1, PLEKHF2, AP003465.2, UQCRB,
UQCRB-AS1, MTERF3, PTDSS1, TSPYL5, NIPAL2, STK3, VPS13B, VPS13B-DT, SPAG1, ENSG00000253217, SLEAR, NACA4P, AC025370.1, ANGPT1, LOC101927413, AC025366.1, LINC00536, LOC105375713, RAD21, RAD21-AS1, MIR3610, TNFRSF11B, LOC101927513, HAS2-AS1, ZHX2,
ENSG00000272384, TMEM65, LRATD2, POU5F1B, CCAT2, MYC, PVT1, LOC124902022, ENSG00000253225, AC022973.4, CYRIB, EFR3A, ST3GAL1, ENSG00000289050, AGO2, ENSG00000280303, THEM6, LNCOC1, AC108002.1, LYNX1, LY6E, ENSG00000247317, LY6S-AS1, GLI4, TOP1MT,
RHPN1, RHPN1-AS1, MAFA, LOC100310756, AC067930.1, PYCR3, PLEC, SPATC1, GPAA1, ARHGAP39, ZNF517, ZNF16, KANK1-AS1, SMARCA2, GLIS3, JAK2, RIC1, INCR1, RANBP6, GLDC, DMAC1, RN7SL849P, MPDZ, AL162386.2, RPL7AP47,
ENSG00000288876, NFIB-AS1, PSIP1, BNC2-AS1, PLIN2, AL591222.1, MLLT3, MIR31HG, ENSG00000224854, C9orf72, AQP3, ENSG00000232983, FANCG, PIGO, PIGO-AS1, TPM2, AL133410.1, FAM221B, ENSG00000285645, GRHPR, EXOSC3, ENSG00000223716, ALDH1B1, IGFBPL1, ENSG00000291061,
ENSG00000277737, LOC102724904, TJP2, KLF9, ENSG00000229814, C9orf40, ENSG00000203321, PCSK5, RPS20P25, RPS2P34, AL162726.1, FRMD3-AS1, RNU4-15P, IDNK, TUT7, AL353613.1, GAS1, LINC02872, CTSL, FBP2P1, MIR4289, CKS2, AUH, NFIL3, PAICSP2,
BICD2, LOC101927993, CARD19, LINC02603, AOPEP, AL157936.1, ENSG00000158169, AL161729.1, AL133477.2, ZNF782, CCDC180, XPA, TRIM14, TGFBR1, SEC61B, ALG2, LINC03094, ENSG00000286536, FSD1L, FKTN, FKTN-AS1, GNG10, SHOC1, PTBP3, HDHD3,
ALAD, POLE3, C9orf43, ORM2, AL138895.1, WHRN, ENSG00000234692, PHF19, AL513122.2, GSN-AS1, GGTA1, TTLL11, PDCL, NR6A1, RPL35, RNU4-82P, SCAI, PBX3, LOC101929116, ZNF79, STXBP1, TTC16, PTRH1, DPM2, EEIG1,
PTGES2, PTGES2-DT, SLC27A4, CERCAM, ODF2, RNU7-171P, NUP188, DOLK, IER5L, AL391056.2, NTMT1, TOR1B, AL158207.2, EXOSC2, ENSG00000288841, SURF4, REXO4, WDR5, ENSG00000273249, AL669970.2, FCN1, LOC107987142, INPP5E, C9orf163, LCN8,
AJM1, PHPT1, ENSG00000288873, AL807752.5, PTGDS, ENSG00000284341, TOR4A, EXD3, NOXA1, MRPL41, ENSG00000255585, PLCXD1, GTPBP6, AL672277.1, CSF2RA, P2RY8, AKAP17A, TLR7, CLTRN, ENSG00000285602, NHS, LOC101928389, ENSG00000224224, BCLAF3, EIF1AX,
RPS6KA3, CNKSR2, LOC124905258, PRDX4, KLHL15, PDK3, RPP40P1, PTP4A1P5, TMEM47, PRRG1, ENSG00000250349, DYNLT3, SRPX, LOC124905176, RPGR, MID1IP1, ENSG00000238123, ENSG00000289127, ATP6AP2, RNU6-202P, CASK, ENSG00000287223, ENSG00000270280, ZNF674-AS1, ZNF674,
FTSJ1, PQBP1, TIMM17B, SLC35A2, KCND1, CCDC120, GPKOW, PRICKLE3, FOXP3, PPP1R3F, ENSG00000290184, CCNB3, MAGED1, ENSG00000276897, ENSG00000224556, KANTR, AC233728.1, HSD17B10, VCF2, MIR4536-2, USP51, RRAGB, SPIN4, STARD8, EFNB1,
AL158141.1, RN7SL581P, FOXO4, PBDC1, MAGT1, APOOL, DIAPH2, NCKAP1P1, SYTL4, CSTF2, TIMM8A, ARMCX6, ARMCX5-GPRASP2, MTND1P32, TCEAL9, TCEAL4, TCEAL1, TBC1D8B, CLDN2, RIPPLY1, MID2, NXT2, ACSL4, ENSG00000289365, AMMECR1,
GNG5B, AMOT, ENSG00000220541, PLS3, DANT2, DOCK11, LINC01285, LONRF3, LINC03098, SLC25A5, UBE2A, SOWAHD, ENSG00000237757, ZBTB33, LAMP2, AL359851.1, GRIA3, XIAP, SMARCA1, LOC105373334, XPNPEP2, OR5BH1P, RNU6-616P, RTL8C, INTS6L,
INTS6L-AS1, ENSG00000291054, FGF13, FGF13-AS1, MIR505, EOLA2, EOLA2-DT, MTM1, ZFP92, SLC6A8, BCAP31, HCFC1-AS1, HCFC1, SLC10A3, GAB3, SNORA56, MPP1, EEF1A1P31, TMLHE, VAMP7, RPS4Y1, ZFY, PRKY, NLGN4Y, TTTY14,
EIF1AY, TTTY10, ENSG00000272438, LINC02593, SAMD11, NOC2L, AGRN, MIR200A, MIR200B, SDF4, B3GALT6, SCNN1D, ENSG00000272455, ENSG00000225905, TMEM278, SSU72, SSU72-AS1, MIB2, AL691432.2, SLC35E2B, ENSG00000290854, GNB1-DT, PRKCZ, PRKCZ-DT, LOC124903824,
MORN1, PRXL2B, MMEL1-AS1, PRDM16, MIR4251, MEGF6, NPHP4, ICMT, ICMT-DT, KLHL21, PHF13, ENSG00000228750, RNU1-8P, VAMP3, UTS2, EIF2S3P1, ENSG00000232208, GPR157, TMEM201, PIK3CD-AS2, PGD, CENPS, CENPS-CORT, AL139424.1, MASP2,
SRM, EXOSC10, ENSG00000230337, UBIAD1, DRAXIN, ENSG00000276470, NPPB, RNU5E-4P, KIAA2013, VPS13D, AADACL3, AGMAT, ENSG00000224459, ENSG00000291077, CPLANE2, ENSG00000233929, ENSG00000283773, ENSG00000288636, SDHB, ENSG00000280222, ENSG00000225387, OTUD3, PLA2G5, PLA2G2C, LOC124903871,
AL139254.3, FAM43B, KIF17, SH2D5, AL663074.1, ENSG00000236073, AL031005.2, ALPL, LINC02596, RAP1GAP, ENSG00000283234, ENSG00000285794, ENSG00000285752, C1QA, ENSG00000289692, EPHB2, KDM1A, TEX46, LUZP1, HTR1D, ELOA-AS1, IL22RA1, IFNLR1, ENSG00000288982, NCMAP,
ENSG00000264443, TMEM50A, MAN1C1, PAQR7, PDIK1L, ZPLD2P, RPL34P4, CRYBG2, MIR1976, RN7SL165P, SFN, NR0B2, NUDC, RPL18AP5, TMEM222, ENSG00000231207, GPR3, LOC105376892, ENSG00000235912, AL445490.1, XKR8, AL512288.1, ENSG00000289576, ATP5IF1, ENSG00000290123,
SNORA73B, RAB42, RPL27P4, TMEM200B, AL137857.1, FABP3, ENSG00000284543, TINAGL1, ENSG00000229167, AL354919.1, MTMR9LP, ENSG00000290045, MARCKSL1, TSSK3, FAM229A, ZNF362, MIR3605, ZSCAN20, AC099565.1, C1orf216, AGO4, AGO3, AL139286.2, EVA1B, LSM10,
AL596257.1, ZC3H12A, LITATS1, MEAF6, MANEAL, ENSG00000230955, ENSG00000212541, POU3F1, AKIRIN1, AL442071.2, PABPC4-AS1, PABPC4, SNORA55, HEYL, PPIE, LOC130932201, MYCL, MFSD2A, TMCO2, ENSG00000213172, SMAP2, ZFP69, EXO5, ENSG00000238287, MIR30E,
MIR30C1, CITED4, CTPS1, SLFNL1, SCMH1-DT, LOC128125817, RIMKLA, CCDC30, CLDN19, ERMAP, SVBP, RNU6-880P, LOC124904715, C1orf210, TIE1, AL139289.3, PTPRF, MIR6079, IPO13, ENSG00000288573, DPH2, SLC6A9, RNF220, ENSG00000229815, ZSWIM5,
ENSG00000281825, MAST2, TSPAN1, TMEM275, ATPAF1, FOXD2, SLC5A9, AGBL4, LINC02808, RNF11, GPX7, SHISAL2A, ZYG11B, ZYG11A, ENSG00000264834, ENSG00000230138, RNU7-95P, GLIS1, NDC1, DIO1, MROH7, MROH7-TTC4, AC096536.3, ENSG00000233203, PCSK9,
ENSG00000260971, LINC01767, RPL23AP85, FYB2, AL445193.2, AL592431.1, AC093424.1, CYP2J2, LOC101926964, ENSG00000271200, KANK4, ENSG00000270549, DOCK7, DOCK7-DT, ALG6, ROR1-AS1, UBE2U, RAVER2, LINC01359, DNAJC6, ENSG00000290094, SGIP1, IL12RB2, GNG12, ARL5AP3,
DEPDC1, DEPDC1-AS1, ENSG00000235782, AL513166.1, LRRIQ3, FPGT, FPGT-TNNI3K, RPL17P6, IFI44, PRKACB, ENSG00000271576, SAMD13, ENSG00000249237, ENSG00000289881, BCL10, ENSG00000223653, ODF2L, ENSG00000267561, LINC01140, ENSG00000235308, LRRC8D, ENSG00000272931, GFI1, H3P3, ENSG00000289544,
DR1, ENSG00000223745, GCLM, ABCA4, ARHGAP29, F3, ENSG00000288736, AC093117.1, SLC44A3, ENSG00000230434, ENSG00000228502, ENSG00000232542, DPYD, ENSG00000280040, FRRS1, SLC71A1, ENSG00000288826, AL589990.1, AC093157.2, LOC101928334, ENSG00000237460, AL359258.2, SLC25A24, ENSG00000280186, EEIG2,
AKNAD1, GPSM2, TAF13, CELSR2, AL355310.3, GSTM3, AL450468.2, LINC01397, SLC16A4, CD53, CIMAP3, PGBP, RNU6-792P, KCND3, RPS19P2, PHTF1, PTPN22, HIPK1, HIPK1-AS1, OLFML3, ENSG00000225650, DENND2C, SIKE1, SYCP1, MAB21L3,
ATP1A1, AL390066.2, LINC02868, CD101-AS1, MIR942, TBX15, ENSG00000224238, HSD3B1, ENSG00000203855, ENSG00000198857, PHGDH, EMBP1, AL592494.2, RNVU1-18, LINC01145, ENSG00000281571, NUDT17, ANKRD35, ITGA10, LIX1L, HJV, ENSG00000291242, RNVU1-22, ENSG00000234283, H2BC18,
H2BC19P, H2AC18, ENSG00000290791, H2BC20P, ENSG00000290792, RN7SL473P, RPS27AP6, CERS2, ANXA9, TIPE2, VPS72, PSMD4, TUFT1, AL365436.2, C2CD4D, THEM4, AL450992.3, S100A9, S100A12, S100A1, S100A13, SNAPIN, MIR6737, AL358472.4, AL358472.3,
AQP10, PYGO2, ENSG00000271380, EFNA4, EFNA4-EFNA3, ENTREP3, PKLR, ENSG00000225082, AL353807.2, DAP3, YY1AP1, KHDC4, MIR6738, ARHGEF2-AS1, MEX3A, LOC124900449, AL139130.1, ENSG00000288835, CRABP2, ARHGEF11, ETV3, LOC107985211, ENSG00000226520, CD1D, OR10AA1P,
IFI16, AIM2, CADM3, ACKR1, IGSF9, LINC01133, IGSF8, CASQ1, PEA15-AS1, SLAMF1, FCER1G, APOA2, NR1I3, SDHC, NOS1AP, ENSG00000289713, CCDC190, RGS4, PBX1-AS1, LRRC52, ENSG00000215838, TADA1, CD247, GPR161, SFT2D2,
ENSG00000227722, LOC101928565, DPT, ENSG00000289466, BLZF1, NME7, ENSG00000234604, LOC646804, FMO2, C1orf105, ENSG00000227177, TNFSF4, ENSG00000270084, SERPINC1, RC3H1, RC3H1-DT, KIAA0040, ENSG00000120341, RASAL2, RASAL2-AS1, AL137796.1, RALGPS2, TOR3A, TOR1AIP2, XPR1,
ENSG00000270711, ENSG00000231684, RNASEL, LINC01686, ENSG00000226570, NMNAT2, ENSG00000290066, ENSG00000285847, ENSG00000286378, PTGS2, ENSG00000273129, PLA2G4A, RN7SKP156, BRINP3, BRINP3-DT, RGS1, LOC107985241, CFHR4, F13B, ZBTB41, ENSG00000290127, DENND1B, NEK7, ZNF281, LOC124900414,
INAVA, MROH3P, LOC101929305, AC103925.1, LAD1, AC119427.1, AC096677.2, CSRP1-AS1, ENSG00000235121, SHISA4, AL691482.3, PTPN7, LGR6, UBE2T, KDM5B, RABIF, ADORA1, ENSG00000234775, ENSG00000236035, SOX13, AL592146.2, PIK3C2B, AC096675.1, MIR135B, SLC60A1,
ELK4, RAB7B, DYRK3, DYRK3-AS1, IL10, IL19, IL20, C4BPB, C4BPAP2, ENSG00000289071, PLXNA2, ENSG00000226843, AL023754.2, HSD11B1, ENSG00000234233, SNX25P1, AC096637.1, AL606468.1, AC092803.1, ENSG00000237980, BATF3, VASH2, AL592402.1, KCNK2, ENSG00000232809,
IARS2, C1orf115, TLR5, FBXO28, WDR26, ENAH, LOC102723834, EPHX1, ENSG00000272562, MIXL1, LIN9, ENSG00000287627, ENSG00000228548, PSEN2, ENSG00000288674, RPS18P3, SNAP47, JMJD4, ARF1, ENSG00000224566, GJC2, LOC101927401, TRIM11-AS1, H2AC25, H2BC26,
RNA5SP18, LOC124900442, ENSG00000271399, ENSG00000288862, AL160004.1, ABCB10, LINC01736, COG2, CAPN9, C1orf198, ENSG00000223393, FAM89A, TRIM67, EGLN1, RPS7P3, AL355472.2, AL161640.1, LINC02971, AL732292.2, ENSG00000227236, GNG4, NID1, EXO1, ENSG00000288723, CATSPERE,
CYCSP5, SMYD3-AS1, CHCHD4P5, SMYD3, TFB2M, CNST, RPL7AP82, ENSG00000235021, SCCPDH, ZNF695, FGFR3P6, LOC105373273, OR2W5, OR2T1, ZMYND11, IDI1, PITRM1, ENSG00000289882, ENSG00000229672, KLF6, ENSG00000288755, ENSG00000233117, ENSG00000287023, AKR1C1, U8,
AKR1C4, RPL26P28, ENSG00000288922, LOC105376380, ASB13, FBH1, ANKRD16, MIR3155A, MIR3155B, PFKFB3, PFKFB3-AS1, PRKCQ, PRKCQ-AS1, LINC02648, LOC105376387, ENSG00000230121, ITIH2, KIN, ATP5F1C, TAF3, AL390294.1, ENSG00000289897, USP6NL, ENSG00000289920, SEC61A2,
AL512770.1, LOC105376419, AL355870.1, ENSG00000229751, TRDMT1, MRC1, CACNB2, PLXDC2, LOC124902388, ENSG00000279631, OTUD1, AL512603.2, MIR603, ENSG00000228667, APBB1IP, HSPA8P3, ENSG00000215409, RAB18, MPP7, LINC02652, RNA5SP308, ENSG00000290014, ENSG00000289874, RPS4XP11, EPC1-AS1,
ENSG00000233825, ENSG00000228816, LINC00838, PARD3, ENSG00000226386, RNU7-77P, FZD8, ZNF33A, ENSG00000276805, RNU6-1118P, ZNF37BP, CSGALNACT2, CSGALNACT2-DT, SNORD3J, AL450326.3, EIF2AP4, OR13A1, ZFAND4, SNORA74C-1, GLUD1P2, ZNF488, FRMPD2, MIR4294, ERCC6, OGDHL,
TIMM23B-AGAP6, TIMM23B, PARG, ASAH2, SGMS1, A1CF, LOC105378305, MBL2, ENSG00000180221, UBE2D1, TFAM, LOC102724768, PHYHIPL, FAM13C, AL592430.2, LINC00845, RTKN2, ENSG00000270352, ENSG00000228065, DNAJC12, HERC4, ATOH7, RUFY2, RPL26P29, DNA2,
ENSG00000214881, ENSG00000221184, STOX1, HKDC1, TSPAN15, NEUROG3, LOC101929021, COL13A1, PPA1, LRRC20, ENSG00000280401, TBATA, ENSG00000289592, MCU, PLA2G12B, ECD, FAM149B1, PPP3CB, PPP3CB-AS1, AC022400.4, PLAU, AC063962.1, ZNF503-AS1, ENSG00000272692, AC010997.5,
AC010997.2, AL731568.1, AC024603.1, AL583852.1, ZMIZ1-AS1, PPIF, NUTM2E, AL512662.2, SFTPD, LINC00857, AL359195.1, ENSG00000226659, AL603756.1, GPR15LG, AL844892.2, BMPR1A, AC067750.1, AL136982.2, SHLD2, GLUD1, AL157893.2, MINPP1, MIR4678, ENSG00000286445, AL138767.1,
PAPSS2, STAMBPL1, ACTA2, FAS, LIPA, LOC124902477, IFIT3, PANK1-AS1, RPP30, ANKRD1, PCGF5, PPP1R3C, TNKS2, TNKS2-DT, BTAF1, CPEB3, IDE, AL358613.2, ENSG00000232805, CEP55, SLC35G1, PLCE1, MIR3157, TLL2, TM9SF3,
LOC112268065, PGAM1, MMS19, UBTD1, HOGA1, ENSG00000249967, GOLGA7B, GOLGA7B-DT, MIR1287, GOT1, ABCC2, DNMBP-AS1, SEC31B, KAZALD1, FBXW4, AC010789.2, FGF8, HPS6, ENSG00000229629, LDB1, PITX3, C10orf95-AS1, ENSG00000272933, ARL3, SFXN2,
CYP17A1, AL121929.3, SH3PXD2A-AS1, SLK, ENSG00000289744, LOC102724351, XPNPEP1, SNRPGP12, AL360182.2, DUSP5, LOC105378482, ADRA2A, AL139120.1, ENSG00000233547, ENSG00000279796, FHIP2A, SHTN1, AC023283.1, ENSG00000258114, LINC00867, PRLHR, DENND10, RPS8P4, BAG3, ENSG00000227586,
AL160290.1, CPXM2, CHST15, LHPP, AL731571.1, MKI67, GLRX3, LOC124900609, FP565171.1, PPP2R2D, PWWP2B, INPP5A, ENSG00000289039, ENSG00000289633, UTF1, FUOM, CYP2E1, CLUHP5, SIRT3, PSMD13, ENSG00000289568, PGGHG, AC136475.3, IFITM2, ENSG00000288681,
AC136475.4, LOC124906938, RASSF7, LMNTD2, PHRF1, CDHR5, DEAF1, EPS8L2, GATD1, GATD1-DT, POLR2L, RNU6-1025P, BRSK2, TNNT3, AC132217.1, IGF2, CD81, CD81-AS1, CDKN1C, SLC67A1-AS, CARS1-AS1, XNDC1CP, MIR4687, OR52E6, OR56B3P,
ENSG00000270435, RRP8, ILK, AC091564.2, OR10A2, TUB, RIC3, STK33, AC091053.2, NRIP3, KRT8P41, IPO7, RPL23AP65, SBF2-AS1, ENSG00000254554, AMPD3, LYVE1, AC009806.1, TEAD1, AC013549.3, AC013762.1, RRAS2, COPB1, PDE3B, CYP2R1,
INSC, MIR6073, ENSG00000290957, PIK3C2A, NCR3LG1, AC124798.2, MYOD1, SAA3P, SAA4, ENSG00000212789, ZDHHC13, NAV2, ENSG00000270607, NAV2-AS3, CCDC34, ENSG00000281880, EIF3M, CSTF3, CSTF3-DT, FBXO3, LINC02722, PDHX, APIP, SLC1A2-AS1, SLC1A2,
MIR3973, ENSG00000280321, LOC100419712, HNRNPKP3, API5, ENSG00000254512, ENSG00000283483, AC087521.4, CD82, TP53I11, SLC35C1, MAPK8IP1, LARGE2, AC116021.1, ENSG00000289990, DGKZ, AMBRA1, ATG13, HARBI1, CKAP5, LRP4-AS1, AC021573.1, AC018410.2, MIR4487, SLC39A13-AS1,
FAM180B, AGBL2, MIR3161, OR4B2P, ENSG00000290402, RTN4RL2, OR5B12, AP001652.1, FAM111B, ENSG00000289635, FAM111A-DT, LOC100422399, STX3, MS4A10, AP000777.2, PTGDR2, TMEM132A, TKFC, DDB1, ENSG00000279246, LOC105369329, MYRF-AS1, FTH1, ENSG00000279491, AHNAK,
AP001363.1, AP001458.1, LBHD1, SLC22A10, SLC22A9, PLAAT5, SPINDOC, ENSG00000256280, RCOR2, NAA40, STIP1, ENSG00000288852, ENSG00000289486, PLCB3, MIR7155, LINC02723, AP005273.1, SLC22A12, EHD1, RPS16P6, GPHA2, MAJIN, NAALADL1, CAPN1, CAPN1-AS1,
POLA2, ENSG00000285816, AP000944.6, TIGD3, ENSG00000289231, AP000944.1, FRMD8, MIR612, ENSG00000275948, FAUP4, ENSG00000289259, ENSG00000290061, AP000769.2, ENSG00000278217, EHBP1L1, ENSG00000289339, ENSG00000290026, RNASEH2C, AP5B1, SNX32, FOSL1, DRAP1, C11orf68, PACS1, AP006287.2,
KLC2, LOC124902694, CNIH2, ENSG00000245156, AP001107.2, YIF1A, CD248, NPAS4, CTSF, GRK2, RPS6KB2, NDUFV1, NDUFV1-DT, ACY3, ALDH3B2, UNC93B1, TCIRG1, ENSG00000289908, C11orf24, LOC105369363, MRGPRF, SMIM38, ENSG00000260877, CCND1, PPFIA1,
ENSG00000289074, SHANK2-AS1, DHCR7-DT, KRTAP5-7, KRTAP5-14P, IL18BP, MIR3165, INPPL1, ART2BP, ATG16L2, AP002761.2, P2RY2, LOC124902709, AP002761.4, LIPT2, LIPT2-AS1, MIR4696, RN7SL239P, AP001972.4, SLCO2B1, AP001972.1, ENSG00000279117, AP001972.2, ARRB1, AP002815.1,
SERPINH1, LINC02757, ENSG00000204529, ENSG00000290785, AP003119.1, TSKU-AS1, AP003680.1, ENSG00000255115, GAB2, MIR4300HG, ENSG00000250257, CCDC83, ENSG00000279742, AP003128.1, RNU6-560P, GRM5, TUBB4BP4, SNORD6, SNORA1, SNORA8, SNORD5, SNORA40, MED17, PANX1, MRE11,
ANKRD49, CWC15, KDM4D, LOC100420803, SRSF8, ARHGAP42, ARHGAP42-AS1, YAP1-DT, RPS6P17, TMEM123-DT, MMP20, ENSG00000281655, WTAPP1, ENSG00000276521, AP001486.2, MIR4693, CASP4LP, ENSG00000255336, ENSG00000254433, CWF19L2, AP002433.2, FDX1, LOC102723966, POU2AF1, C11orf52,
DIXDC1, TEX12, ENSG00000254638, BCO2, ENSG00000214264, PTS, LINC02762, RNU7-187P, USP28, HTR3A, ZBTB16, AP002755.1, REXO2, ZPR1, LNC-RHL1, ENSG00000235910, APOA1, SIDT2, CEP164, AP000892.1, MPZL2, ENSG00000280032, ENSG00000254992, KMT2A, AP001267.2,
ARCN1, AP000941.1, MIR6716, RN7SL688P, C2CD2L, ABCG4, ENSG00000245385, POU2F3, TLCD5, GRIK4, AP001804.1, ROBO3, AP001007.2, EI24, AP001893.3, ENSG00000288975, SENCR, KCNJ5-AS1, RNU6-874P, ZNF123P, TMEM45B, ENSG00000289223, SNX19, IGSF9B, JAM3,
IQSEC3-AS3, LOC102723544, LOC105369595, ENSG00000256721, AC005293.1, ENSG00000256902, ENSG00000255669, ENSG00000256030, FOXM1, RHNO1, TEAD4, AC125807.2, DYRK4, CD9, RN7SL391P, ENSG00000255966, LAG3, CD4, GPR162, RBP5, ACSM4, APOBEC1, GDF3, ENSG00000255356, SLC2A3,
FOXJ2, C3AR1, FAM90A1, ALG1L10P, A2ML1, LINC00612, A2M-AS1, LOC105369728, ENSG00000291107, CLEC2B, CLEC1A, TAS2R19, IQSEC3P2, BCL2L14, MANSC1, DUSP16, CDKN1B, ENSG00000270296, GPRC5D-AS1, HEBP1, HTR7P1, AC023790.2, FAM234B, AC022276.1, RNU6-491P,
ENSG00000289909, MGP, RERG-AS1, RERG, ENSG00000256283, AC073651.1, RERGL, ENSG00000287075, SLCO1C1, SLCO1A2, PYROXD1, GYS2, AC008250.1, ABCC9, SOX5-AS1, DNAI7, ETFRF1, LMNTD1, MED21, BMAL2, REP15, AC009509.2, KLHL42, MANSC4, AC009511.2,
ENSG00000255951, FAR2, AC010198.1, LINC02387, ENSG00000256159, ENSG00000233381, ENSG00000242314, RESF1, ENSG00000255760, BICD1, BICD1-AS1, PKP2, LINC02963, KIF21A, AC006197.2, YAF2, ZCRB1, ENSG00000257114, TWF1, LOC124900322, AC121338.1, COL2A1, ENSG00000258051, AC024257.1, TROAP,
SPATS2, NCKAP5L, BCDIN3D-AS1, COX14, AC074032.1, LIMA1, RNU6-1273P, CSRNP2, POU6F1, SMAGP, SCN8A, AC025259.1, OR7E47P, KRT80, AC121757.1, KRT85, KRT18, AC068888.2, TNS2-AS1, SOAT2, ENSG00000258074, RARG, ENSG00000285692, CISTR, HOTAIR,
ENSG00000273049, MIR148B, ENSG00000257477, MUCL1, TESPA1, AC009779.5, AC025162.2, AC034102.7, SLC39A5, STAT2, APOF, GLS2, ENSG00000285528, HSD17B6, PRIM1, ENSG00000278400, MYO1A, LRP1, LRP1-AS, R3HDM2, R3HDM2-DT, INHBC, PIP4K2C, DTX3, MARCHF9,
ENSG00000257953, LOC101927608, MIRLET7I, LINC01465, PPM1H, AVPR1A, ENSG00000279444, AC084357.2, AC020611.2, RASSF3, AC078962.3, LEMD3, LOC124902953, RPSAP52, HMGA2-AS1, IRAK3, LINC02420, AC022511.1, SLC35E3, ENSG00000256678, ENSG00000289595, LYZ, AC020656.1, KCNMB4, LGR5,
ENSG00000258064, FAABTP, KCNC2, CCNG2P1, GLIPR1L1, AC121761.2, GLIPR1L2, PHLDA1, ZDHHC17, AC124784.1, E2F7, PAWR, RNA5SP363, ACSS3, ENSG00000257875, AC089998.1, TMTC2, ENSG00000257897, AC024909.1, AC010201.3, ENSG00000139323, GALNT4, ENSG00000270344, ATP2B1-AS1, LINC01619,
LINC02391, ENSG00000257345, AC138123.1, ENSG00000257512, AC073655.1, ENSG00000213250, KRT19P2, METAP2, NTN4, LINC02410, ENSG00000285030, AMDHD1, CCDC38, ELK3, NEDD1, AC007656.4, ENSG00000257920, TMPO, TMPO-AS1, APAF1, IKBIP, SLC5A8, UTP20, RNY1P16, ENSG00000258230,
LINC00485, PAH, NFYB, ENSG00000257193, CASC18, NUAK1, RNU7-94P, AC079385.2, ABTB3, AC007540.1, ISCU, SELPLG, RNU7-169P, DAO, SVOP, ENSG00000279630, UNG, MVK, MMAB, FAM222A, TRPV4, GLTP, GIT2, TCTN1, VHRT,
LINC02356, SH2B3, OAS2, SLC8B1, AC009804.2, AC009803.2, SPRING1, RNFT2, TESC, ENSG00000258285, FBXO21, AC131159.1, AC026367.2, CIT, SRSF9, ENSG00000241030, RNF10, LOC128071547, CABP1, UNC119B, HNF1A-AS1, ENSG00000279001, P2RX7, AC069209.1, AC069209.2,
CAMKK2, KDM2B, TMEM120B, PSMD9, ENSG00000256950, AC069503.4, CFAP251, LINC02985, DIABLO, RPL21P1, ENSG00000252192, HCAR3, AC145423.3, RILPL1, TCTN2, CCDC92, ZNF664, ENSG00000274874, AC122688.5, ENSG00000280117, TMEM132C, SLC15A4, LINC02418, AC055717.2, AC073912.1,
ADGRD1, AC140118.2, EP400, PXMP2, POLE, ENSG00000256632, ANKLE2, LOC124903064, ENSG00000255919, PSPC1, ZMYM5, ENSG00000260131, ENSG00000233780, LATS2, SKA3, MRPL57, ZDHHC20, ENSG00000225674, MIR2276, MTMR6, WASF3, ENSG00000237001, MTIF3, ENSG00000289827, GSX1

Transcription factor: PPARG (peroxisome proliferator activated receptor gamma)
